negative regulation of calcium ion transmembrane transporter activity (GO:1901020)
Mus musculus, miEAA, GO Annotations indirect mature

microRNAs (4):
mmu-miR-1a-3p mmu-miR-15a-5p mmu-miR-26a-5p mmu-miR-3074-2-3p
